Organism: Mus musculus
Source: miEAA, GO Annotations indirect mature

microRNAs (10):
mmu-miR-1192, mmu-miR-1195, mmu-miR-21a-5p, mmu-miR-3065-5p, mmu-miR-3082-5p, mmu-miR-3089-5p, mmu-miR-495-3p, mmu-miR-668-3p, mmu-miR-713, mmu-miR-759

microRNA set: positive regulation of vascular associated smooth muscle cell differentiation involved in phenotypic switching (GO:1905932)
